# REST (RE1 silencing transcription factor)

Organism: Homo sapiens
Source: ChEA3 tissue library, retina
Content: genes co-expressed with the factor in samples of this tissue

Co-expressed genes (300):
FAT1, MOB1A, CDK6, DNAJC13, TEAD1, MOB1B, OSBPL3, CCDC50, BMP2K, DOCK1, NECTIN3, TMEM131L, BCL10, SMAD5, CSNK1G3, SLC30A7, RND3, QKI, WASHC4, UBA6, GNRH1, G3BP1, BROX, RECK, TSC22D2,
CCND1, CCNYL1, PTPRK, LARP4B, FCHO2, SNX16, SMC5, ZBED6, CACUL1, TRIM5, LINC03124, OSBPL8, RP11-537E18.1, LRRC66, UHMK1, RDX, ELL2, ZDHHC20, APAF1, PPP2R1B, RP11-589M4.4, EDEM1, RP11-212D19.5, IL7, PPP2R3A,
TRAF6, ATP13A3, TUBB8P1, FHIP2A, NSMAF, TMEM263, PANX1, TMX2P1, PKD2, AC093724.2, ANKRD13A, FAT4, WDR36, RP11-14I17.1, SLC25A14P1, PRKCI, NBN, OTUD4, AGPS, RP11-113D6.10, GNPTAB, LUZP1, CNN3, TMEM65, MIER1,
RPE, SEPTIN11, NPHP3, ANKIB1, SH3D19, EEA1, MAPK1IP1L, RBM7, ATP8B2, RPS15AP10, MSANTD3, CDV3, SPOPL, GFRA1, IRS1, AC002542.2, AGFG1, DOCK5, ADAMTS6, RP11-598P20.3, ZMYM1, OXSR1, OR52B6, IPO8, ZNF75BP,
NRAS, OR52H2P, TUT7, PARP4, PRPS1P2, PRELID3BP8, ASCC3, PHACTR2, RGMB, RP11-458D21.5, PPP1R26P1, TMEM256P2, POGLUT1, RP11-144H23.2, AIDA, RP11-674I16.2, GLIPR1L1, MBOAT1, FBXW2, DR1, RP1-7G5.5, DCBLD2, AP000769.1, TENT2, ATL3,
SLC35F5, SOD2P1, STYX, MMP16, EXT1, PUS10, RBM44, MEX3D, EVC2, BMPR1A, ADAM10, SERP1, ETV1, RIC1, RAI14, RNF169, LATS2, GNAQ, BTN2A3P, TMEM87B, GAS2L3, ARID5B, ZSWIM6, LIMS1, PRRC1,
MCUB, CASP6, CBX5, ACAP2, TMEM181, RP11-170N16.2, CCDC18, NUP43, ERGIC2, LRRC58, CLCC1, GXYLT1, TASOR, AC023271.1, PABPC1, H2BP2, NAV2, AC074375.1, UTRN, SGCB, RP11-611O2.3, RP11-511H9.3, SOS1, AC009237.10, ATP2B4,
ANKRD50, RP11-98E6.1, PALLD, AC007279.2, PDLIM1P4, SACS, DSEL, TCP11L1, AC008522.1, PTPN11, MDM2, AC234582.1, SLC35B3, RP11-745A24.1, RP11-395C17.1, MPZL1, HIGD1C, SEPTIN2, OR7E13P, TRIP12, BOLA2P2, MYL6BP1, H3-7, SKIL, SEPTIN10,
RAET1K, RC3H2, AMD1P3, RP11-575G13.2, PALM2AKAP2, SLC30A6, PAK2, SH3GLB1, RP11-1110J8.1, SH3RF2, RP5-935K16.2, ZBTB1, HS3ST3A1, HYCC1, GNB4, ACOX3, BNC2, PIGCP1, OR52B5P, RP11-106E7.1, UACA, PHLDB2, RBMS1, ZBTB2, ELF1,
TMEM217, PDS5A, AC009303.3, FAM111A, SPRED1, ZMAT3, SLC25A2, TMOD3, ASAP2, PTPN12, STK38, TRIO, GLUD1P3, ZFP36L1, STARD4, VPS4B, PDCD6IP, RP11-397J20.1, DRAM1, ZSCAN20, YTHDF3, SIKE1, RP4-744I24.4, SPRED2, NBPF2P,
FAM91A1, RP11-192M23.1, NID1, CHCHD3P2, CALM2P2, TLCD4-RWDD3, POC1B-GALNT4, SLC25A51, APCDD1L, PHB1P5, RCOR1, SMC2, CYTH3, AMMECR1L, CMTM6, SEC24D, HSD3BP5, GALNT7, TGFB2, POLR2D, GPD2, TRIM6, SPCS3, TMEM184C, RP11-525G12.1,
ERBIN, SEC14L1P1, KIF24, HIC1, FLG, LRP1, KRT80, AC018892.3, CUL2, ZFC3H1, COL12A1, FCF1P2, CHRAC1, USP40, YWHAQP6, AC069063.1, SYNCRIP, HIF1A, RGS17, APBB2, WEE1, RP11-347H15.3, RPL18AP7, RB1, AC139103.1
